# persistent Mullerian duct syndrome

Organism: Rattus norvegicus
Source: Rat Genome Database disease ontology annotations
Evidence codes: ISO sequence orthology; ISS sequence or structural similarity

A pseudohermaphroditism that is characterized by the persistence of Mullerian duct derivatives (i.e. uterus, cervix, fallopian tubes and upper two thirds of vagina) in a phenotypically and karyotypically male.

Genes annotated directly (2):
- Amhr2 (anti-Mullerian hormone receptor type 2): ISO from CTD; ISO from OMIM; ISO from ClinVar PMID:11549681; 1 more
- Amh (anti-Mullerian hormone): ISO from CTD; ISO from OMIM; ISO from ClinVar PMID:14673134

Identifier: DOID:0050791
Synonyms: AMHR2-related condition; FEMALE GENITAL DUCTS IN OTHERWISE NORMAL MALE; hernia uteri inguinale; Persistent M?llerian Duct Syndrome; persistent Muellerian duct syndrome; persistent mullerian duct syndrome, types 1 and 2
Parent terms: is a reproductive system disease; is a syndrome; is a pseudohermaphroditism; is a 46, XY Disorders of Sex Development
